# ARGFX (arginine-fifty homeobox)

Organism: Homo sapiens
Source: ChEA3 tissue library, endocrine glands
Content: genes co-expressed with the factor in samples of this tissue

Co-expressed genes (300):
RP11-112J1.3, KB-1183D5.16, AC007559.1, MSNP1, PAICSP4, FTOP1, RP4-559A3.7, ABHD17AP4, RP11-206F17.2, SLED1, AC097533.1, PPP1R14BP2, PBX2P1, RSL24D1P1, GAL3ST2, FAM177B, RP5-837I24.1, MC5R, ACSBG2, PHKA1P1, RP4-665N4.4, VSIG8, RCOR2, ASPDH, KLHL2P1,
CTD-3105H18.16, WDR87, HLA-W, PDCD5P1, MS4A14, PLA2G12AP1, IPO7P2, POM121B, ARL2-SNX15, AC112497.1, SETD9, SLAMF1, ILF2P1, FTH1P10, RNF126P1, CTD-2158P22.1, NME2P1, DUSP15, AC138649.1, ADGRF5P1, AADACP1, SETP5, UBQLN4P1, AC114755.7, CATSPERE,
CH507-42P11.1, KRT8P42, RP11-20I23.1, AVPR2, CH17-385C13.2, RPL14P1, MBTPS2, FSD2, DACT2, XXBAC-B562F10.12, VEGFD, RPL7AP28, LHX6, JAM3, NAP1L1P2, TMEM170B, SCAND3, AC026271.5, CH17-125A10.1, ALOX12P1, VTI1BP1, GPR156, PCDHGC4, TLR8, FAM135B,
EIF4A2, PCSK9, EFL1P1, RP11-835E18.4, C19orf48P, FAM86B2, RP11-196G11.1, UBAP2, SNHG32, RP11-301M17.1, AC009065.1, SYDE1, CTC1, ZNF75A, UPK1A, GNPTAB, CT62, RP11-402P6.9, CDC5L, TAF1D, OPN1SW, COX7C, STAT5B, NPM1P14, SCUBE2,
RPL21, OOEP, RP11-219A15.1, AC069368.3, HOXD9, GNL3, GRIN3A, SIAE, HES7, ABCF3, DPP9, FCGR2A, TMC5, NDUFS7, CCAR1, HINT3, NTRK1, AMY2A, UST, RP11-174O3.3, RP5-828K20.1, RP11-567G24.1, RABGGTB, DKC1, SYN2,
CTB-133G6.1, SHLD2P1, NEK8, ADCY9, C8orf44-SGK3, GDF7, AMIGO3, SMURF2, POU3F1, KCTD8, LRRC38, AADAC, ATP5MK, HOXB4, PCDHB14, RARB, TEX101, ZFP69B, IL10RB, SPPL2B, TSSK4, BLTP3A, SPMIP4, DOLK, KCNA2,
DDX39B, RTL1, HSPB7, PML, UBAP2L, SRMP2, ACOX1, AC113404.1, CLDN22, TMEM107, ZMYM2, RPL3, OBSCN-AS1, AQP9, EEF1A1P5, HOXB6, CADM2, PEX7, ADORA3, RP3-468K18.7, CSKMT, CCNL1, MSX1, ACP2, RP11-603J24.7,
WBP1, RANBP1, H2AC21, MAP2K6, GAREM1, VSTM2L, ZCCHC14, RP11-302B13.1, SETDB1, C19orf67, RSL1D1, ADRA2B, PTGES3P1, HEATR5A, ARMC12, RACK1, RNASEL, BLMH, NOP58, C19orf44, ATP1B2, ZNF469, RPL13A, GTF2E2, ADCY3,
RP11-411B6.6, PKD2, CCZ1B, PTGER3, GASK1A, MAOB, WAS, ADIPOR2, ADAMTS2, ZNF638, H4C16, BATF2, MTATP8P2, RPL36A-HNRNPH2, STK16, ZNF701, LINC00933, TLR1, TMEM200C, RP6-149D17.1, FAM131C, RP11-676B18.2, C12orf57, AL022397.1, SPINK8,
HOXA10, CTD-2218K11.3, ELOBP4, RP11-345J4.1, PCMTD1P3, FASTKD4, GSTA8P, PNLIPRP2, ERAS, BRINP2, RPS8, RP11-536P16.2, CTD-3162L10.5, DUXAP3, HMGB1P19, MTCO1P55, RP11-454F8.2, TIMP4, RP11-14C10.2, RP11-310H4.6, RP11-446E9.1, RP11-569D9.5, CTD-3138B18.4, PDE2A, RP11-701H24.9,
VPS9D1, CYP21A1P, RP11-281P11.1, TSSK1A, MTND3P16, GPR50, TSPYL3, TRO, EEF1B2, MSRA, ZSCAN2, RPL17, RBMX, MTND5P16, P2RY13, RP11-101E5.7, CDK7P1, RP11-632K20.7, RP3-401D24.1, SPATA31H1, CTB-23I7.3, ANKRD13B, NOP53, MTCO3P16, MS4A4A,
BEND3, RP11-143H17.1, MTND6P18, CT45A11P, RP11-259G18.2, KLF11, C14orf132, KXD1, SMIM3, RP1-199J3.5, KLHL32, RANBP3L, LRFN3, RP11-269G24.8, CASTOR2, RASL11B, RP11-218C23.1, AC007237.2, ALG10, TMEM45B, HGFAC, RP4-740C4.5, RP11-124G5.2, GIPC3, MBNL3
